GO term: DNA replication factor C complex
Species: Dictyostelium discoideum
Database: Gene Ontology annotations
Description: A complex that loads the DNA polymerase processivity factor proliferating cell nuclear antigen (PCNA) onto DNA, thereby permitting processive DNA synthesis catalyzed by DNA polymerase. In eukaryotes the complex consists of five polypeptides.
Identifier: GO:0005663
Synonyms: activator 1 complex; RFC complex
Parent terms: is a protein-containing complex; part of replication fork
Aspect: cellular component
Evidence codes: IBA biological aspect of ancestor; IEA electronic annotation; ISS sequence or structural similarity

Genes annotated directly (1):
- rfc1 (replication factor C subunit): part of, IEA; ISS

Genes annotated directly: part of, ISS; IBA (4):
rfc5, rfc2, rfc4, rfc3
